RRM2B (Homo sapiens): relations recorded in MSigDB transcription factor motif sets

RRM2B has its expression controlled by ATF1; CDX2; CEBPA; FOXO4; LEF1; POU2F1; SREBF1; TCF3.